Organism: Homo sapiens
Source: Rat Genome Database disease ontology annotations
Evidence codes: EXP inferred from experiment; IAGP association of genotype and phenotype; ISS sequence or structural similarity

Genes annotated directly (3):
- DNAH1 (dynein axonemal heavy chain 1): IAGP from ClinVar PMID:25741868
- TNNI3 (troponin I3, cardiac type): IAGP from ClinVar PMID:25741868
- DNAAF3 (dynein axonemal assembly factor 3): EXP from CTD; IAGP from OMIM; IAGP from ClinVar PMID:25741868; 2 more

Disease: primary ciliary dyskinesia 2
A primary ciliary dyskinesia that is characterized by autosomal recessive inheritance with inner and outer dynein arm defect, otitis media, sinusitis, chronic cough, recurrent respiratory infections, and variable occurence of laterality defects and has material basis in homozygous mutation in the DNAAF3 gene on chromosome 19q13.
Identifier: DOID:0110626
Synonyms: CILD2; DNAAF3-RELATED CONDITION; primary ciliary dyskinesia 2, with or without situs inversus
Parent terms: is a primary ciliary dyskinesia
